Organism: Gallus gallus
Source: Gene Ontology annotations
Aspect: cellular component
Evidence codes: IEA electronic annotation

Genes annotated directly (2):
- MAPK4 (mitogen-activated protein kinase 4): located in, IEA
- MAPKAPK5 (mitogen-activated protein kinase-activated protein kinase 5): located in, IEA

Further genes annotated to more specific terms (12):
- SEPTIN11
- SEPTIN12
- SEPTIN14
- SEPTIN2
- SEPTIN2L
- SEPTIN3
- SEPTIN4
- SEPTIN5
- SEPTIN6
- SEPTIN7
- SEPTIN8
- SEPTIN9

GO term: septin cytoskeleton
The part of the cytoskeleton (the internal framework of a cell) composed of septins and associated proteins. Includes septin cytoskeleton-associated complexes.
Identifier: GO:0032156
Parent terms: is a cytoskeleton
Child terms with annotated genes: septin ring (9); septin complex (12); septin collar (1)
